# MP_ABNORMAL_EYELID_MARGIN_MORPHOLOGY

Organism: Mus musculus
Source: MSigDB 2026.2.Mm, Mammalian Phenotype Ontology

any structural anomaly of the confluence of the mucosal surface of the conjunctiva, the edge of the orbicularis, and the cutaneous epithelium

Members (5):
Adam17, Ctnnb1, Eda, Hr, Map3k1

Exact source: MP:0013745
